Pancreatic ribonuclease
Homo sapiens, Harmonizome dataset InterPro Predicted Protein Domain Annotations

Link: https://www.ebi.ac.uk/interpro/entry/IPR001427
Set type: protein domain
Association: protein-protein domain associations by sequence similarity to domain signatures
Measurement: association by computational motif search

Genes (13):
RNASE1, ANG, RNASE12, RNASE7, RNASE4, RNASE9, RNASE10, RNASE11, RNASE2, RNASE3, RNASE13, RNASE6, RNASE8
